Organism: Mus musculus
Source: Rat Genome Database disease ontology annotations
Evidence codes: IAGP association of genotype and phenotype; ISO sequence orthology

Genes annotated directly (2):
- Ppara (peroxisome proliferator activated receptor alpha): ISO from CTD PMID:15309680
- Ppargc1a (peroxisome proliferative activated receptor, gamma, coactivator 1 alpha): ISO PMID:23320128

Genes annotated directly: IAGP from MouseDO (9):
- Acsm3 (acyl-CoA synthetase medium-chain family member 3)
- Ctf1 (cardiotrophin 1)
- Gucy2c (guanylate cyclase 2c)
- Lep (leptin)
- Neil1 (nei endonuclease VIII-like 1 (E. coli))
- Pparg (peroxisome proliferator activated receptor gamma)
- Prkci (protein kinase C, iota)
- Sirt3 (sirtuin 3)
- Slc2a9 (solute carrier family 2 (facilitated glucose transporter), member 9)

Further genes annotated to more specific terms (11):
- Mttp (microsomal triglyceride transfer protein)
- Tlr2 (toll-like receptor 2)
- Atp2a2 (ATPase, Ca++ transporting, cardiac muscle, slow twitch 2)
- Trp53inp1 (transformation related protein 53 inducible nuclear protein 1)
- Bax (BCL2-associated X protein)
- Bcl2 (B cell leukemia/lymphoma 2)
- Cela2a (chymotrypsin-like elastase family, member 2A)
- Lpl (lipoprotein lipase)
- Fadd (Fas associated via death domain)
- Fas (Fas cell surface death receptor)
- Dyrk1b (dual-specificity tyrosine phosphorylation regulated kinase 1b)

Disease: abdominal obesity-metabolic syndrome
A syndrome that is characterized by abdominal obesity, blood lipid disorders, inflammation, insulin resistance or full-blown diabetes, and increased risk of developing cardiovascular disease.
Identifier: DOID:0060611
Parent terms: is a autosomal dominant disease; is a Metabolic Syndrome; is a Abdominal Obesity
Child terms with annotated genes: abdominal obesity-metabolic syndrome 3 (1); abdominal obesity-metabolic syndrome 4 (1); abdominal obesity-metabolic syndrome 1 (10)
